# protein post-translational transfer of dolichol-linked oligosaccharide

Organism: Sus scrofa
Source: Gene Ontology annotations
Aspect: biological process
Evidence codes: IEA electronic annotation

A N-linked protein glycosylation process in which the preassembled dolichol-linked oligosaccharide precursor is transfered co-translationally to an asparagine residue within the motif Asn-X-Ser/Thr of the target protein. This is mediated by the OSTB complex.

Genes annotated directly (1):
- STT3B (STT3 oligosaccharyltransferase complex catalytic subunit B): involved in, IEA

Identifier: GO:0180057
Synonyms: protein N-linked glycosylation via asparagine, post-translational; protein N-linked glycosylation via asparagine, posttranslational; protein posttranslational transfer of dolichol-linked oligosaccharide
Parent terms: is a glycoprotein biosynthetic process; part of protein N-linked glycosylation
